Organism: Homo sapiens
Source: Harmonizome dataset GeneRIF Biological Term Annotations
Set type: biological term
Association: gene-biological term associations from literature-supported statements describing functions of genes
Measurement: association by literature curation

Genes (8):
EFNA4, FGFR3, FLNB, GLI3, MSX2, RUNX2, TCF12, TWIST1

Set: synostosis
A dysostosis that results_in abnormal fusing of adjacent bones. (Human Disease Ontology, DOID_11971)
